# NCI-H1650

Organism: Homo sapiens
Source: Enrichr library DepMap WG CRISPR Screens Broad CellLines 2019
Set type: genes whose CRISPR knockout reduces the fitness of a cancer cell line
Resource: https://depmap.org/

Genes (357):
AAAS, ABT1, ACACA, ACAD9, ACLY, ADAP2, ADAR, ADAT3, AGBL4, AKIRIN1, AKR7A3, ALG12, ALG5, ALG6, AOC3, AP1G1, AP3M2, AP4S1, APC, ARF1, ARHGEF7, ARID1A, ARID3A, ARL5C, ARMC5,
ARMC6, ASF1B, ASH2L, ATP2C1, ATP5F1A, ATP5MG, ATP5PB, ATP5PF, ATP5PO, ATXN7L3, AVEN, B3GNT3, BAG6, BAK1, BET1, BPTF, BRAT1, BRD2, BRD8, BRIP1, C19orf25, CAPRIN1, CARM1, CARS2, CASC3,
CASQ2, CBLN1, CCDC137, CDC42SE1, CEP55, CEP68, CEP97, CHTOP, CLCC1, CLDN19, CLTB, CMIP, CNTNAP1, COA5, COQ7, CPAMD8, CPT2, CSDE1, CST3, CTDNEP1, CTNNA1, CTU1, CYP4F11, DCDC2B, DDRGK1,
DDX28, DDX39B, DERL2, DEXI, DFFB, DHX29, DIDO1, DMRTA2, DNAJB1, DNMT1, DPF2, DPH1, DPH2, DPH5, DPM1, DPM3, DPY30, DUSP3, EAF1, EAPP, EED, EEIG2, EFR3A, EGLN2, EIF5AL1,
ELMO2, ELMOD3, ELOF1, ENSA, EP300, EPC1, EPS8L3, ERBB2, ERCC4, ESPN, EXOC2, EXT2, F11R, FANCF, FBXW11, FGFR1OP2, FLII, FOCAD, FTH1, FUBP1, FZR1, GABPB1, GATC, GDI2, GGNBP2,
GIT1, GJC1, GLRX3, GPHRA, GPI, GPR61, GTF2F1, GTF2H2, GTF3C3, H2AC14, H2AC18, H2AC7, H2BC10, H2BC15, H2BC21, H2BC3, H3C1, H3C11, H3C3, H4C12, HAAO, HAPLN4, HCRTR1, HDAC1, HEATR3,
HERC2, HK2, HS6ST1, HSP90AB1, ICMT, IER3IP1, IGSF3, ILK, INO80B, INPP5K, INTS12, IPPK, IREB2, IRF2, ISG15, ISYNA1, KCNA10, KCTD10, KIF18B, KMT2B, KMT2D, LARP4, LCMT1, LIG3, LIN37,
LIN54, LPAR2, LSM10, MCRS1, MEAF6, MED31, MEX3A, MIB1, MINDY2, MMP23B, MRPL23, MRPL24, MRPL30, MRPL37, MRPL46, MRPL47, MRPL48, MRPL51, MRPS18C, MRPS28, MRPS30, MTRF1L, MTRFR, MYCBP, MYO15A,
MYO18A, MZF1, NACC1, NAGLU, NCOA4, NDUFAF7, NDUFB7, NDUFS3, NEMF, NGRN, NLRC5, NPIPA5, NPM3, NRDC, NSUN4, NUFIP1, NUP50, NUP58, ODR4, OGFOD1, OPA1, OTX1, OXA1L, P3H4, PARN,
PCSK9, PDCD6IP, PDCL, PDE12, PDK2, PDZK1IP1, PEF1, PGP, PHF13, PI4KB, PIAS1, PIGS, PIGV, PIK3R2, PITRM1, PKN2, PLEKHM1, PLEKHM2, PLEKHN1, PNISR, PNRC2, POC1A, POLG, POLQ, PRAMEF5,
PROCA1, PRODH, PSD4, PSRC1, PTCD1, PTP4A2, RAB10, RAB11FIP4, RAMAC, RB1CC1, RBFA, RBM33, RBSN, REST, RHBDF1, RHEB, RHOA, RMND1, RNASEH2A, RNH1, RPL13A, RPL26L1, RPUSD3, RPUSD4, SAMD4B,
SAP130, SGPP1, SKIC2, SLBP, SLC16A5, SLC25A34, SLC29A4, SLC2A1, SLC4A5, SLMAP, SMARCA4, SMARCA5, SMUG1, SMURF1, SNAI1, SNRPB2, SPAG4, ST3GAL1, STN1, STX4, SUDS3, TADA1, TAF12, TAF1A, TAF5L,
TBC1D29P, TBL1XR1, TEAD3, TEFM, TFB1M, THUMPD1, TJP1, TLK2, TM2D2, TMEM127, TMEM167A, TMEM242, TMEM41B, TMEM97, TNS3, TOX4, TP53, TP53BP1, TRMT10C, TRMT6, TRUB2, TSR3, TVP23C, TWF1, TXN2,
TYW1B, UAP1, UBE2G2, UBE4B, UBIAD1, UFSP2, UGCG, USE1, USP18, UTP6, UXS1, VPS37C, VPS39, VPS45, VPS4A, VPS52, VPS72, WAPL, WDR54, WDR83, WDTC1, XPOT, XRCC1, YME1L1, YPEL1,
YTHDF2, ZC3H13, ZC3H7A, ZNF100, ZNF335, ZNF606, ZSCAN20
